Disease: Common arterial trunk with pulmonary dominance and interrupted aortic arch
Species: Homo sapiens
Database: Orphanet rare diseases and associated genes
Identifier: ORPHA:665058
Parent terms: is a Common arterial trunk

Associated genes (3):
- GATA6 (GATA binding protein 6): disease-causing germline mutation(s), PMID:19666519 PMID:38351237
- NKX2-6 (NK2 homeobox 6): major susceptibility factor, PMID:15649947 PMID:25195019
- TBX1 (T-box transcription factor 1): disease-causing germline mutation(s), PMID:14585638 PMID:29509905
